# nasal polyposis

Organism: Homo sapiens
Source: Harmonizome dataset GAD Gene-Disease Associations
Set type: disease
Association: gene-disease associations curated from genetic association studies
Measurement: genetic association by data aggregation from genome-wide association and other genetic association studies

Polypoidal masses arising mainly from the mucous membranes of the nose and paranasal sinuses. They are freely movable and nontender overgrowths of the mucosa that frequently accompany allergic rhinitis. (Human Phenotype Ontology, HP_0100582)

Genes (12):
WDR36 MYB GFRA2 CFTR IKZF2 SH2B3 GATA2 IL33 IL33R IL5 TNF TNXB
